Foxn4 (forkhead box N4)
Mus musculus, TFLink, small- and large-scale evidence

Targets (1):
- Dll4 (delta like canonical Notch ligand 4)
